PLK1 (polo like kinase 1)
Homo sapiens, KEA3, STRING.bind library

Content: physical partners from STRING

Interacting proteins (377):
A1BG-AS1, AARS1, AARS2, ACTR1A, AHCTF1, AHI1, AJUBA, AKAP12, AKAP9, ALMS1, ANAPC1, ANAPC10, ANAPC11, ANAPC15, ANAPC16, ANAPC2, ANAPC4, ANAPC5, ANAPC7, AURKA, AURKB, AURKC, B9D1, B9D2, BIRC5,
BOD1, BORA, BRAF, BRCA2, BUB1, BUB1B, BUB3, C2CD3, CC2D2A, CCNB1, CCP110, CDC14A, CDC16, CDC20, CDC20B, CDC23, CDC26, CDC27, CDC42, CDCA5, CDCA8, CDK1, CDK11A, CDK11B, CDK14,
CDK15, CDK16, CDK17, CDK18, CDK2, CDK3, CDK5RAP2, CENPA, CENPC, CENPE, CENPF, CENPH, CENPI, CENPK, CENPL, CENPM, CENPN, CENPO, CENPP, CENPQ, CENPS, CENPT, CENPU, CEP131, CEP135,
CEP152, CEP162, CEP164, CEP170, CEP192, CEP20, CEP250, CEP290, CEP41, CEP43, CEP57, CEP63, CEP68, CEP70, CEP72, CEP76, CEP78, CEP83, CEP89, CEP97, CETN1, CETN2, CETN3, CHEK2, CKAP5,
CLASP1, CLASP2, CLIP1, CLIP4, CNTRL, CPAP, CSNK1D, CSNK1E, DAB2IP, DCTN2, DCTN3, DSN1, DYNC1H1, DYNC1I1, DYNC1I2, DYNC1LI1, DYNC1LI2, DYNLL1, DYNLL2, EIF4EBP1, ERCC6L, FBF1, FOXJ1, FOXM1, FOXO3,
FZR1, G6PD, GOLGA2, GORASP1, GTF3C5, GTSE1, H2AB1, H2AC14, H2AC20, H2AC6, H2AC7, H2AJ, H2AX, H2AZ1, H2AZ2, H2BC1, H2BC10, H2BC11, H2BC12, H2BC12L, H2BC13, H2BC14, H2BC15, H2BC17, H2BC18,
H2BC21, H2BC26, H2BC3, H2BC4, H2BC5, H2BC6, H2BC7, H2BC8, H2BC9, H3-3A, H3-3B, H3-4, H3-5, HAUS1, HAUS2, HAUS3, HAUS4, HAUS5, HAUS6, HAUS7, HAUS8, HDAC2, HMMR, HNRNPU, HSF1,
HSP90AA1, HSP90AB1, HSP90B1, IKBKG, INCENP, IQCB1, IRS2, ITGB3BP, KATNAL1, KDM1A, KIF18A, KIF18B, KIF19, KIF20A, KIF22, KIF24, KIF2A, KIF2B, KIF2C, KIF6, KMT2E, KNL1, KNTC1, LAMP2, MAD1L1,
MAD2L1, MAPKAPK2, MAPRE1, MARK4, MAVS, MCM2, MDC1, MIS12, MIS18BP1, MKS1, MYC, MZT1, MZT2A, MZT2B, NCAPD3, NCAPG2, NCAPH2, NCOA5, NDC80, NDE1, NDEL1, NEDD1, NEDD9, NEK2, NINL,
NME7, NPHP1, NPHP4, NSL1, NUAK1, NUDC, NUF2, NUMA1, NUP107, NUP133, NUP160, NUP37, NUP43, NUP85, NUP98, ODF2, OFD1, PAFAH1B1, PCM1, PCNT, PDS5A, PDS5B, PLK4, PMF1, PMF1-BGLAP,
POLN, PPP1CA, PPP1CB, PPP1CC, PPP1R12A, PPP1R12B, PPP2CA, PPP2CB, PPP2R1A, PPP2R1B, PPP2R5A, PPP2R5B, PPP2R5C, PPP2R5D, PPP2R5E, PRC1, PRKACA, PRKAR2B, PRKDC, PTEN, PTPN1, RAB11A, RAB11B, RAB1A, RAB1B,
RAB3IP, RAC1, RAC2, RAC3, RAD21, RAD21L1, RAF1, RANBP2, RANGAP1, RAP1GAP, RCC2, REC8, RPGRIP1L, RPS27, RPS27A, RSF1, SCLT1, SDCCAG8, SEC13, SF3B3, SFI1, SGO1, SGO2, SKA1, SKA2,
SKA3, SMC1A, SMC1B, SMC2, SMC3, SMC4, SPAG5, SPC24, SPC25, SPDL1, SREBF1, SRI, SSNA1, STAG1, STAG2, STAG3, TAOK1, TCOF1, TCTN1, TCTN2, TCTN3, TEN1-CDK3, TEX14, TMEM216, TMEM67,
TNKS, TONSL, TOP3A, TOPBP1, TP53BP1, TPX2, TRAP1, TSC1, TTBK2, TTK, TUBA1A, TUBA1B, TUBA1C, TUBA3C, TUBA3D, TUBA3E, TUBA4A, TUBB, TUBB2A, TUBB2B, TUBB4A, TUBB4B, TUBB8, TUBB8B, TUBD1,
TUBG1, TUBG2, TUBGCP2, TUBGCP3, TUBGCP4, TUBGCP5, TUBGCP6, UBA52, UBB, UBC, UBE2C, UBE2D1, UBE2E1, UBE2E2, UBE2E3, UBE2I, UBE2T, WAPL, WDR38, XPO1, YWHAE, YWHAG, YY1, ZMYM2, ZW10,
ZWILCH, ZWINT
